# sterol transfer activity

Organism: Caenorhabditis elegans
Source: Gene Ontology annotations
Aspect: molecular function
Evidence codes: IBA biological aspect of ancestor

Removes a sterol from a membrane or a monolayer lipid particle, transports it through the aqueous phase while protected in a hydrophobic pocket, and brings it to an acceptor membrane or lipid particle.

Genes annotated directly (1):
- ZC328.3 (VASt domain-containing protein): enables, IBA

Further genes annotated to more specific terms (2):
tag-340, abch-1

Identifier: GO:0120015
Synonyms: sterol carrier activity
Parent terms: is a lipid transfer activity
Child terms with annotated genes: cholesterol transfer activity (2)
